# complement component C3a receptor activity

Organism: Homo sapiens
Source: Gene Ontology annotations
Aspect: molecular function
Evidence codes: IBA biological aspect of ancestor; IDA direct assay; IEA electronic annotation; TAS traceable author statement

Combining with the C3a product of the complement cascade and transmitting the signal from one side of the membrane to the other to initiate a change in cell activity.

Genes annotated directly (1):
- C3AR1 (complement C3a receptor 1): enables, IDA PMID:10571060; IDA (has input GNAI1; part of adenylate cyclase-inhibiting G protein-coupled receptor signaling pathway) PMID:37169960; IDA (has input GNAO1; part of adenylate cyclase-inhibiting G protein-coupled receptor signaling pathway) PMID:37852260; TAS PMID:8702752; 3 more

Identifier: GO:0004876
Parent terms: is a complement receptor activity
